ZNF559 (zinc finger protein 559)
Homo sapiens, ChEA3 tissue library, ovary

Content: genes co-expressed with the factor in samples of this tissue

Co-expressed genes (300):
ZNF136, ZNF43, ZNF440, ZNF20, ZNF266, DNAJC16, ZNF561, ZNF627, ZNF426, ZNF558, CTD-2192J16.20, ZNF441, TCP11L2, S100PBP, PTPN4, ZNF681, ZNF254, ZNF626, ETNK1, ZNF844, ZNF564, COP1, APOOP5, ZNF709, ZNF708,
ADD3, ZNF404, RSBN1, KANSL1L, TIA1, MON2, TM9SF2, ZNF680, TMEM106B, ZFP14, MLH3, AC007041.2, TSC22D1, TAS2R4, TCF4, CTNNB1, PCMTD2, BNIP3P17, ZNF846, ZNF322, ZNF451, ZC3H6, ZNF791, ZNF701, ZNF845,
ZNF738, VMA21, FGFR1OP2, ZNF614, ZNF124, ZNF737, RP11-613H2.2, ZNF268, GNRHR, MATR3, CAND1, SCAI, ZNF730, KRT18P27, LEPROT, HNMT, ZNF273, EPC1, ZNF700, NR1D2, ZNF678, SRSF12, GGNBP1, ZNF528, NDRG3,
PDIK1L, ENKUR, TYR, ATF7IP, DUSP18, IFT70B, FRS2, ZNF91, MRPL42, SLC30A6, ZNF148, TMEM260, PEX13, ZNF649, RP11-768G7.1, EIF4A2, ZCCHC7, ZKSCAN1, ZMYM1, TSNAX, ZNF625-ZNF20, EFCAB12, RP13-580B18.1, VN1R85P, IP6K2,
FAM181B, ZNF559-ZNF177, CAPZA2, ZNF506, CMB9-14B22.1, ZNF808, ZNF493, RPL21P135, STX19, ZNF525, ZNF546, SPG11, RP11-159H20.3, PABPC5, NUPR2, RP11-111F5.6, EPM2AIP1, ZNF160, TMPRSS11CP, ZNF121, RP11-378J18.6, AC003045.1, ZNF468, FGD4, TRIM60P17,
ZNF606, ALG10B, AC004004.2, DCTN4, AC007790.4, RIC3, PCMTD1, LY6G6D, ZBTB44, RP11-368M16.7, RP11-26H16.1, RP1-7G5.5, CYCSP38, FAM228B, SNX13, RP11-115P21.1, AIFM1P1, ZBTB37, RP11-381E24.1, ZNF548, UBE2V2P2, GAPDHP42, ZNF781, SPAST, SLN,
CTD-2554C21.2, DUX4L4, RP11-64D22.1, RP1-128O3.5, RPL7P25, PIWIL1, RP11-521C20.1, ZNF610, OSBPL9P4, USP15, CTC-559E9.12, RP11-14I17.1, GNL2P1, RPS4XP5, DAMA-236L13.19, RP11-478C6.1, ZNF257, CLEC14A, MTND4P11, ZNF562, CTD-2501B8.5, TCF12, ZNF691, RP11-535N6.2, SLC35A5,
PIAS2, MTATP6P17, RP11-169D4.3, CORO2B, PLXDC2, CHCHD2P5, MTND1P3, MKLN1, RP1-315G1.1, MTND2P5, RP11-1100L3.4, CH17-248H7.3, MARCHF1, RP11-97F8.1, RP11-43A1.1, RP11-443I9.1, AC024082.3, AP5M1, RP4-682E18.1, MTCYBP24, RP11-266I3.8, RP11-123C5.5, MYO3B, RP11-807E13.2, ATG4AP1,
CADM1, PRMT5P1, PLA2G12AP2, ELOCP3, RP11-68D16.1, DEFA6, POF1B, RPL34P27, RP11-230C9.1, AP000275.64, OR7D1P, FAM3D, FUT1, RPL19P1, RP11-432I13.5, RBM22P7, RP11-626A5.2, TIGD1, ZNF816, SAMD9, RP11-701B6.1, DRAXINP1, ZNF543, ARHGAP5, RICTOR,
ATP5MGP2, SRSF10P1, RP11-160N1.11, GHC-1077H7.2, RP11-747H12.3, TRUB1, RSPH3, RP11-22C8.1, RP11-680G24.1, CRYBA4, FZD3, SLC2A7, PCNP, ALG3P1, OR52A1, HIPK3, ZNF84, RBM22P6, SEPTIN10P1, ZNF140, PHGR1, CARF, RP11-313J2.1, RP11-383G10.3, RPL21P121,
GLYATL3, DENND1B, APOBEC1, STXBP3, RPL7L1P12, RP11-819M15.1, RP11-116B19.2, RAB11FIP2, IGHVII-53-1, ZNF971P, RBMS2P1, ELOCP33, UBE2V1P9, BRD7P1, ZNF354B, RP11-73B2.6, PHIP, PHB1P14, RP1-138B7.4, PHC3, HMGB1P12, CRIPTOP7, RP11-379B18.1, RPS3AP14, ARRDC5,
ERV3-1, SULT1C5P, ZNF33A, HBP1, OR2S2, RPL7AP65, IL27, MTND4P21, ZNF253, MYF5, OR2AG2, LLPAC-136A2.1, FER, OR7D4, ZNF655, AGO3, ZNF98, BNIP5, INSL6, SSMEM1, PARP4P3, RP1-49C23.1, CIR1P1, PCDH8P1, LIN7C
